# GMP salvage

Organism: Candida albicans SC5314
Source: Gene Ontology annotations
Aspect: biological process
Evidence codes: IBA biological aspect of ancestor

Any process which produces guanosine monophosphate from derivatives of it, without de novo synthesis.

Genes annotated directly (1):
- HPT1 (hypoxanthine phosphoribosyltransferase): involved in, IBA

Identifier: GO:0032263
Parent terms: is a GMP biosynthetic process; is a purine ribonucleotide salvage
